# oxidative stress resistance: decreased (allicin)

Organism: Saccharomyces cerevisiae S288C
Source: Saccharomyces Genome Database phenotype annotations

Genes whose perturbation gives this phenotype (5):
- GSH1 (glutamate--cysteine ligase): null, classical genetics PMID:28479370
- TRX2 (thioredoxin TRX2): null, classical genetics PMID:28479370
- TRR1 (thioredoxin-disulfide reductase TRR1): null, classical genetics PMID:28479370
- GLR1 (glutathione-disulfide reductase GLR1): null, classical genetics PMID:28479370
- YAP1 (DNA-binding transcription factor YAP1): null, classical genetics PMID:28479370

Parent terms: is a oxidative stress resistance: decreased
